# Driver genes in COAD

Organism: Homo sapiens
Source: IntOGen compendium of mutational cancer drivers

Drivers (42):
- KRAS (KRas proto-oncogene, GTPase): activating, (33% of 103 samples, CPTAC_WXS_COAD_2020); (38% of 125 samples, HARTWIG_WGS_COAD_2023)
- CTNNB1 (catenin beta 1): activating, (4% of 103 samples, CPTAC_WXS_COAD_2020)
- LRP1B (LDL receptor related protein 1B): activating, (12% of 125 samples, HARTWIG_WGS_COAD_2023)
- CHD4 (chromodomain helicase DNA binding protein 4): loss of function, (6% of 103 samples, CPTAC_WXS_COAD_2020)
- SMARCA4 (SWI/SNF related BAF chromatin remodeling complex subunit ATPase 4): loss of function, (4% of 103 samples, CPTAC_WXS_COAD_2020)
- PIK3R1 (phosphoinositide-3-kinase regulatory subunit 1): loss of function, (4% of 125 samples, HARTWIG_WGS_COAD_2023)
- TCF7L2 (transcription factor 7 like 2): loss of function, (8% of 103 samples, CPTAC_WXS_COAD_2020); (15% of 125 samples, HARTWIG_WGS_COAD_2023)
- ROBO2 (roundabout guidance receptor 2): loss of function, (8% of 103 samples, CPTAC_WXS_COAD_2020)
- BCL9 (BCL9 transcription coactivator): loss of function, (6% of 125 samples, HARTWIG_WGS_COAD_2023)
- RNF43 (ring finger protein 43): loss of function, (4% of 125 samples, HARTWIG_WGS_COAD_2023)
- AR (androgen receptor): activating, (5% of 125 samples, HARTWIG_WGS_COAD_2023)
- PREX2 (phosphatidylinositol-3,4,5-trisphosphate dependent Rac exchange factor 2): activating, (8% of 103 samples, CPTAC_WXS_COAD_2020)
- TET1 (tet methylcytosine dioxygenase 1): loss of function, (4% of 103 samples, CPTAC_WXS_COAD_2020)
- TP53 (tumor protein p53): loss of function, (43% of 103 samples, CPTAC_WXS_COAD_2020); (67% of 125 samples, HARTWIG_WGS_COAD_2023)
- NRAS (NRAS proto-oncogene, GTPase): activating, (5% of 103 samples, CPTAC_WXS_COAD_2020); (3% of 125 samples, HARTWIG_WGS_COAD_2023)
- FBXW7 (F-box and WD repeat domain containing 7): loss of function, (9% of 103 samples, CPTAC_WXS_COAD_2020); (8% of 125 samples, HARTWIG_WGS_COAD_2023)
- MAP3K1 (mitogen-activated protein kinase kinase kinase 1): loss of function, (3% of 103 samples, CPTAC_WXS_COAD_2020)
- TSHR (thyroid stimulating hormone receptor): activating, (3% of 125 samples, HARTWIG_WGS_COAD_2023)
- ACVR1B (activin A receptor type 1B): loss of function, (2% of 125 samples, HARTWIG_WGS_COAD_2023)
- BCL9L (BCL9 like): loss of function, (6% of 125 samples, HARTWIG_WGS_COAD_2023)
- HLA-A (major histocompatibility complex, class I, A): loss of function, (3% of 125 samples, HARTWIG_WGS_COAD_2023)
- CSMD3 (CUB and Sushi multiple domains 3): activating, (12% of 103 samples, CPTAC_WXS_COAD_2020) | loss of function, (14% of 125 samples, HARTWIG_WGS_COAD_2023)
- KMT2C (lysine methyltransferase 2C): loss of function, (7% of 103 samples, CPTAC_WXS_COAD_2020)
- AMER1 (APC membrane recruitment protein 1): loss of function, (5% of 103 samples, CPTAC_WXS_COAD_2020); (7% of 125 samples, HARTWIG_WGS_COAD_2023)
- CDKN2A (cyclin dependent kinase inhibitor 2A): activating, (2% of 125 samples, HARTWIG_WGS_COAD_2023)
- FAT3 (FAT atypical cadherin 3): activating, (12% of 103 samples, CPTAC_WXS_COAD_2020)
- ARID1A (AT-rich interaction domain 1A): loss of function, (7% of 103 samples, CPTAC_WXS_COAD_2020); (7% of 125 samples, HARTWIG_WGS_COAD_2023)
- PIK3CA (phosphatidylinositol-4,5-bisphosphate 3-kinase catalytic subunit alpha): activating, (11% of 103 samples, CPTAC_WXS_COAD_2020); (18% of 125 samples, HARTWIG_WGS_COAD_2023)
- CDH11 (cadherin 11): loss of function, (3% of 125 samples, HARTWIG_WGS_COAD_2023)
- SETDB1 (SET domain bifurcated histone lysine methyltransferase 1): activating, (3% of 103 samples, CPTAC_WXS_COAD_2020)
- APC (APC regulator of Wnt signaling pathway): loss of function, (61% of 103 samples, CPTAC_WXS_COAD_2020); (70% of 125 samples, HARTWIG_WGS_COAD_2023)
- PCBP1 (poly(rC) binding protein 1): activating, (3% of 103 samples, CPTAC_WXS_COAD_2020); (2% of 125 samples, HARTWIG_WGS_COAD_2023)
- BRAF (B-Raf proto-oncogene, serine/threonine kinase): activating, (10% of 125 samples, HARTWIG_WGS_COAD_2023)
- SMAD4 (SMAD family member 4): loss of function, (8% of 103 samples, CPTAC_WXS_COAD_2020) | activating, (10% of 125 samples, HARTWIG_WGS_COAD_2023)
- DCAF12L2 (DDB1 and CUL4 associated factor 12 like 2): loss of function, (6% of 125 samples, HARTWIG_WGS_COAD_2023)
- ANK1 (ankyrin 1): activating, (7% of 103 samples, CPTAC_WXS_COAD_2020)
- NBEA (neurobeachin): loss of function, (10% of 125 samples, HARTWIG_WGS_COAD_2023)
- ATM (ATM serine/threonine kinase): activating, (4% of 125 samples, HARTWIG_WGS_COAD_2023)
- SOX9 (SRY-box transcription factor 9): loss of function, (9% of 103 samples, CPTAC_WXS_COAD_2020)
- SMAD2 (SMAD family member 2): loss of function, (4% of 103 samples, CPTAC_WXS_COAD_2020) | activating, (2% of 125 samples, HARTWIG_WGS_COAD_2023)
- ETV1 (ETS variant transcription factor 1): loss of function, (2% of 103 samples, CPTAC_WXS_COAD_2020)
- ASXL1 (ASXL transcriptional regulator 1): loss of function, (3% of 103 samples, CPTAC_WXS_COAD_2020)

Parent terms: is a Cancer driver genes, all tumour types
